SB-589132
Homo sapiens, Probes & Drugs

Targets (7):
- DYRK1A (dual specificity tyrosine phosphorylation regulated kinase 1A): inhibitor; biochemical pActivity 5.71
- EIF2AK1 (eukaryotic translation initiation factor 2 alpha kinase 1): inhibitor; biochemical pActivity 5.64
- IRAK3 (interleukin 1 receptor associated kinase 3): inhibitor; biochemical pActivity 5.95
- KDR (kinase insert domain receptor): biochemical pActivity 5.95
- OPA1 (OPA1 mitochondrial dynamin like GTPase): inhibitor; biochemical pActivity 5.73
- PIK3CD (phosphatidylinositol-4,5-bisphosphate 3-kinase catalytic subunit delta): inhibitor; biochemical pActivity 6.82
- TEK (TEK receptor tyrosine kinase): biochemical pActivity 6.0
